GeneRIF Biological Term Annotations
Organism: Homo sapiens
Source: Harmonizome
Statements describing functions of genes distilled from biomedical publications

hth: MEIS2, MEIS3, NR4A2, SEM1, SIRT1, TH
malawi: LTA, TNF
eurycomanone: ANXA1, ERP29, PHB1
  A quassinoid isolated from Eurycoma longifolia and has been shown to exhibit antineoplastic and antimalarial activties. (Chemical Entities of Biological Interest Ontology, CHEBI_65887)
rectovaginal: ESR1, PGR
thymoquinone: HMGCR, MUC4, NFKB1
antimycin: CAT, ZNF205
rce1: RCE1, USP17L9P
  Ras converting CAAX endopeptidase 1. This gene encodes an integral membrane protein which is classified as a member of the metalloproteinase family. This enzyme is thought to function in the maintenance and processing of CAAX-type prenylated proteins. [provided by RefSeq, Jul 2008] (NCBI Entrez Gene Database, 9986)
p73mdm2: MDM2, TP53, TP73
pmdm: FAS, IL15, IL2RA, TNFRSF1A
antiadenoviral: DEFA1, DEFA5
liarozole: NIPAL4, TGFB3, TGM1
kcc: IGF1, SLC12A4, SLC12A6, SLC12A7
foe: NPM1, TAS2R38, WAPL
pellino2: IRAK1, IRAK4, MAP3K7, PELI2, TRAF6
bodily: CDH1, MSLN, MSMB, WFDC2
hummr: HIF1A, MGARP
fire: ADGRE4P, COLQ
heel: BIRC5, MPO, TNFRSF11B
pndm: ABCC8, INS, KCNJ11
mhl1: MLH1, MSH2
hlaa1: CYP1B1, HLA-A, HLA-B, HLA-G, SPA17, TNF
thiopurines: AOX1, ITPA, TPMT
spermatozoon: CCR3, CCR5, KCNMA1
  A motile male gamete of an animal usually with rounded or elongate head and a long posterior flagellum. (BRENDA Tissue and Enzyme Source Ontology, BTO_0001277)
hl60a: CDKN1B, SKP2
vx680: ABL1, AURKA, BCR
plum: KEAP1, NFE2L2, SP7
m2l: MAPK1, NFKB1
zyflamend: AR, CYP1A1, CYP1B1, IGF1, IGF1R
rs3106189: TAPBP, TCF3
  SNP on chromosome chr6 (dbSNP)
p38lim: ANXA1, LIMK1, VEGFA
